PD181982
Homo sapiens, Probes & Drugs

Targets (6):
- CA4 (carbonic anhydrase 4): biochemical pActivity 6.82
- CA5A (carbonic anhydrase 5A): biochemical pActivity 7.82
- CA2 (carbonic anhydrase 2): biochemical pActivity 7.12
- CA9 (carbonic anhydrase 9): biochemical pActivity 7.75
- CA12 (carbonic anhydrase 12): biochemical pActivity 7.89
- CA1 (carbonic anhydrase 1): biochemical pActivity 6.37
